Organism: Macaca mulatta
Source: Gene Ontology annotations
Aspect: biological process
Evidence codes: IEA electronic annotation

Genes annotated directly (2):
- CSF1 (colony stimulating factor 1): involved in, IEA
- CSF1R (colony stimulating factor 1 receptor): involved in, IEA

GO term: macrophage colony-stimulating factor signaling pathway
The series of molecular signals initiated by the binding of the cytokine macrophage colony-stimulating factor (M-CSF) to its receptor on the surface of a target cell, and ending with the regulation of a downstream cellular process, e.g. transcription.
Identifier: GO:0038145
Synonyms: M-CSF signaling pathway; macrophage colony-stimulating factor signalling pathway
Parent terms: is a cytokine-mediated signaling pathway; part of cellular response to macrophage colony-stimulating factor stimulus
